Organism: Danio rerio
Source: Gene Ontology annotations
Aspect: molecular function
Evidence codes: IBA biological aspect of ancestor; IDA direct assay; IEA electronic annotation

Genes annotated directly (2):
- avd (avidin): enables, IDA PMID:24204770; IEA; IBA
- pcxb (pyruvate carboxylase b): enables, IEA

GO term: biotin binding
Binding to biotin (cis-tetrahydro-2-oxothieno(3,4-d)imidazoline-4-valeric acid), the (+) enantiomer of which is very widely distributed in cells and serves as a carrier in a number of enzymatic beta-carboxylation reactions.
Identifier: GO:0009374
Synonyms: vitamin B7 binding; vitamin H binding
Parent terms: is a vitamin binding; is a monocarboxylic acid binding; is a heterocyclic compound binding; is a sulfur compound binding
